# diprotin A

Organism: Homo sapiens
Source: DSigDB
Evidence: ChEMBL activity

Targets (1):
- KDM4A (lysine demethylase 4A): Potency 79432.8 nM
